Organism: Homo sapiens
Source: Harmonizome dataset GO Biological Process Annotations 2015
Set type: biological process

Genes (110):
AQP3, MESP1, CITED1, FOXJ1, RFX3, CTNNB1, APC, CD109, SMO, IFNG, ERRFI1, PRLR, BMAL1, BMP4, VDR, GSK3A, ADAMTS9, SOX9, TBX3, ACVRL1, S1PR2, ALOX12, GDF2, BMP6, XDH,
DLL1, KRT84, MSX2, LHX1, HEY2, CYP27B1, SRSF6, ZEB2, MAFG, NOTCH1, NCOA3, GDNF, S1PR3, PAX2, REG3G, NODAL, SFRP4, MACROH2A2, TRIM16, FAT4, ADIPOQ, EZH2, WWTR1, CD24, MED1,
BCL2, MACROH2A1, HOXA7, GNAQ, PRKX, NKX6-3, ROCK1, ALOX15B, CDKN2B, OSR1, LIF, GNA11, ATOH1, STAT1, BTG1, APOLD1, DMBT1, REG3A, IL20, FRZB, GDF3, SFN, CLOCK, TP63, PROM1,
NOTCH4, CCND1, GRHL2, ROCK2, SOX2, KRT36, ASCL1, CAV1, STAT5B, BLTP1, ZEB1, FOXP4, KITLG, KEAP1, KDF1, PRKCH, PAX6, PAX8, ETV2, STAT5A, YAP1, GSK3B, HES1, AHI1, ADAMTS20,
BAD, NUMB, WNT9B, NKX6-1, MAFF, IL13, GATA3, RHEB, WNT10B, TMEM100

Gene list: regulation of epithelial cell differentiation
Any process that modulates the frequency, rate or extent of epithelial cell differentiation. (Gene Ontology, GO_0030856)
Link: http://amigo.geneontology.org/amigo/term/GO:0030856
